# very-long-chain 3-oxoacyl-CoA reductase activity

Organism: Xenopus tropicalis
Source: Gene Ontology annotations
Aspect: molecular function
Evidence codes: IEA electronic annotation

Catalysis of the reaction: a very-long-chain (3R)-3-hydroxyacyl-CoA + NADP+ = a very-long-chain 3-oxoacyl-CoA + H+ + NADPH. This reaction is the second (reduction) step of the four-step fatty acid elongation cycle in the endoplasmic reticulum that extends fatty acids of C-16 or longer with an additional 2-C unit.

Genes annotated directly: enables, IEA (4):
XB5863530 hsd17b3 hsdl1 hsd17b12

Identifier: GO:0141040
Parent terms: is a oxidoreductase activity, acting on the CH-OH group of donors, NAD or NADP as acceptor
